Organism: Mus musculus
Source: Mouse Genome Informatics, Mammalian Phenotype annotations of single-gene genotypes

Genes whose perturbation gives this phenotype (35):
- Akap9 (A kinase anchor protein 9): Akap9<tm1a(KOMP)Wtsi>/Akap9<tm1a(KOMP)Wtsi>
- Arl4d (ADP-ribosylation factor-like 4D): Arl4d<tm1a(EUCOMM)Wtsi>/Arl4d<tm1a(EUCOMM)Wtsi>
- Asxl1 (ASXL transcriptional regulator 1): Asxl1<tm1a(EUCOMM)Wtsi>/Asxl1<+>
- Bmp7 (bone morphogenetic protein 7): Bmp7<Tg(BCL2)114Cro>/Bmp7<Tg(BCL2)114Cro> PMID:9013703
- Brdt (bromodomain, testis-specific): Brdt<tm1a(EUCOMM)Wtsi>/Brdt<tm1a(EUCOMM)Wtsi>
- Chd7 (chromodomain helicase DNA binding protein 7): Chd7<tm2a(EUCOMM)Wtsi>/Chd7<+>
- Dh (dominant hemimelia): Dh/Dh<+> PMID:10590396; Dh/Dh PMID:8689588; Dh/Dh<+> PMID:8689588
- Dll1 (delta like canonical Notch ligand 1): Dll1<tm1Gos>/Dll1<+> PMID:19562077
- Dscc1 (DNA replication and sister chromatid cohesion 1): Dscc1<tm1a(KOMP)Wtsi>/Dscc1<tm1a(KOMP)Wtsi>
- Dusp4 (dual specificity phosphatase 4): Dusp4<tm1a(EUCOMM)Wtsi>/Dusp4<tm1a(EUCOMM)Wtsi>
- Efna1 (ephrin A1): Efna1<tm1a(EUCOMM)Wtsi>/Efna1<tm1a(EUCOMM)Wtsi>; Efna1<tm1a(EUCOMM)Wtsi>/Efna1<tm1a(EUCOMM)Wtsi> PMID:24652767
- Fgfr1 (fibroblast growth factor receptor 1): Fgfr1<tm8.1Sor>/Fgfr1<tm8.1Sor> PMID:26341559
- Fst (follistatin): Fst<tm1Zuk>/Fst<tm1Zuk> PMID:7885475; Fst<tm1Zuk>/Fst<+> PMID:7885475
- Gsk3a (glycogen synthase kinase 3 alpha): Gsk3a<tm1a(EUCOMM)Wtsi>/Gsk3a<tm1a(EUCOMM)Wtsi>
- Hotair (HOX transcript antisense RNA (non-protein coding)): Hotair<tm1.1Hyc>/Hotair<tm1.1Hyc> PMID:24075995
- Hoxd (homeobox D cluster): Hoxd<tm5Ddu>/Hoxd<tm5Ddu> PMID:8824591; Hoxd<tm5Ddu>/Hoxd<+> PMID:8824591
- Hoxd11 (homeobox D11): Hoxd11<tm2.1(Hoxd11)Mrc>/Hoxd11<tm2.1(Hoxd11)Mrc> PMID:12217321; Hoxd11<tm2.1(Hoxd11)Mrc>/Hoxd11<+> PMID:12217321
- Kat2a (K(lysine) acetyltransferase 2A): Kat2a<tm3Roth>/Kat2a<+> PMID:18430026; Kat2a<tm1Roth>/Kat2a<+> PMID:18430026
- Kmt5b (lysine methyltransferase 5B): Kmt5b<tm1a(KOMP)Wtsi>/Kmt5b<+>
- Lasp1 (LIM and SH3 protein 1): Lasp1<Tg(Col1a1-lacZ)1Ngma>/Lasp1<Tg(Col1a1-lacZ)1Ngma> PMID:19378260
- Mta1 (metastasis associated 1): Mta1<tm1a(EUCOMM)Wtsi>/Mta1<tm1a(EUCOMM)Wtsi>
- Noto (notochord homeobox): Noto<tc>/Noto<tc> PMID:13837681
- Nrarp (Notch-regulated ankyrin repeat protein): Nrarp<tm1Ybes>/Nrarp<tm1Ybes> PMID:21795391
- Phf20 (PHD finger protein 20): Phf20<Gt(XN131)Byg>/Phf20<Gt(XN131)Byg> PMID:22072714
- Pik3cb (phosphatidylinositol-4,5-bisphosphate 3-kinase catalytic subunit beta): Pik3cb<tm1a(EUCOMM)Wtsi>/Pik3cb<tm1a(EUCOMM)Wtsi>
- Polr1e (polymerase (RNA) I polypeptide E): Polr1e<tm1a(KOMP)Wtsi>/Polr1e<+>
- Ppp5c (protein phosphatase 5, catalytic subunit): Ppp5c<tm1a(EUCOMM)Wtsi>/Ppp5c<tm1a(EUCOMM)Wtsi>; Ppp5c<tm1a(EUCOMM)Wtsi>/Ppp5c<tm1a(EUCOMM)Wtsi> PMID:24652767
- Psip1 (PC4 and SFRS1 interacting protein 1): Psip1<Gt(betageo)1Hgs>/Psip1<Gt(betageo)1Hgs> PMID:16980622
- Sf3b4 (splicing factor 3b, subunit 4): Sf3b4<em1Mce>/Sf3b4<+> PMID:31900962
- Sgo1 (shugoshin 1): Sgo1<tm1a(EUCOMM)Wtsi>/Sgo1<+>
- Spns2 (SPNS lysolipid transporter 2, sphingosine-1-phosphate): Spns2<tm1a(KOMP)Wtsi>/Spns2<tm1a(KOMP)Wtsi>
- Stx8 (syntaxin 8): Stx8<tm2a(EUCOMM)Wtsi>/Stx8<tm2a(EUCOMM)Wtsi>
- Usp42 (ubiquitin specific peptidase 42): Usp42<tm2a(EUCOMM)Wtsi>/Usp42<tm2a(EUCOMM)Wtsi>
- Wbp11 (WW domain binding protein 11): Wbp11<em1Gcha>/Wbp11<+> PMID:33276377
- Wnt3a (WNT family member 3A): Wnt3a<tm1Amc>/Wnt3a<vt> PMID:8595882

Phenotype: decreased lumbar vertebrae number
reduced number of the six bony segments of the spine located anterior to the sacral vertebrae and posterior to the thoracic vertebrae
Identifier: MP:0004647
Synonyms: decreased number of lumbar vertebrae; reduced lumbar vertebrae number
Parent terms: is a decreased presacral vertebrae number; is a abnormal lumbar vertebrae morphology
